2q32q33 deletion syndrome
Homo sapiens, Orphanet rare diseases and associated genes

A rare partial autosomal deletion syndrome characterized by a variable phenotype including moderate to severe intellectual disability, behavioral problems, short stature, microcephaly, dysplastic nails, sparse hair, cleft palate and dysmorphic craniofacial features. The deletion typically includes the gene SATB2, and patients present with the typical features of SATB2-associated syndrome, with the addition of a variable pattern of cardiovascular, genitourinary, and ectodermal congenital anomalies due to the involvement of adjacent genes.

Identifier: ORPHA:251019
Parent terms: is a Partial deletion of the long arm of chromosome 2 syndrome; is a Multiple congenital anomalies/dysmorphic syndrome-intellectual disability; is a Genetic multiple congenital anomalies/dysmorphic syndrome-intellectual disability

Associated genes (1):
- SATB2 (SATB homeobox 2): role in the phenotype, PMID:16179223
